arthropathy
Homo sapiens, DISEASES (Jensen lab), experiments channel; confidence from 1 to 5

A bone disease that is located in the joint.

Identifier: DOID:381
Synonyms: arthropathies; arthroses; Arthrosis; Infectious arthropathy; Joint Disease; joint diseases
Parent terms: is a bone disease; is a bone inflammation disease
Child terms with annotated genes: spondyloarthropathy (214); ankylosis (97); arthritis (1071); Crystal Arthropathies (165); Contracture (166)
Further genes annotated only to more specific terms: 1223

Genes annotated directly: confidence 1, TIGA (4):
- DMD (dystrophin)
- BAHCC1 (BAH domain and coiled-coil containing 1)
- B3GLCT (beta 3-glucosyltransferase)
- RXFP2 (relaxin family peptide receptor 2)
